amylin receptor signaling pathway (GO:0097647)
Homo sapiens, miEAA, GO Annotations indirect mature

microRNAs (91):
hsa-miR-541-3p, hsa-miR-500b-3p, hsa-miR-5087, hsa-miR-654-5p, hsa-miR-921, hsa-miR-4495, hsa-miR-365b-3p, hsa-miR-6769b-5p, hsa-miR-4668-3p, hsa-miR-573, hsa-miR-26b-5p, hsa-miR-544a, hsa-miR-6509-5p, hsa-miR-376a-3p, hsa-miR-335-5p, hsa-miR-302f, hsa-miR-520d-5p, hsa-miR-1185-2-3p, hsa-miR-6747-5p, hsa-miR-6886-3p, hsa-miR-6884-5p, hsa-miR-4465, hsa-miR-4456, hsa-miR-7850-5p, hsa-miR-4316,
hsa-miR-6769a-5p, hsa-miR-4698, hsa-miR-1238-3p, hsa-miR-938, hsa-miR-4735-5p, hsa-miR-4760-3p, hsa-miR-3121-3p, hsa-miR-3140-3p, hsa-miR-3662, hsa-miR-4748, hsa-miR-6819-5p, hsa-miR-655-3p, hsa-miR-520a-5p, hsa-miR-380-3p, hsa-miR-4664-5p, hsa-miR-432-5p, hsa-miR-525-5p, hsa-miR-4651, hsa-miR-5697, hsa-miR-6780a-3p, hsa-miR-379-3p, hsa-miR-485-5p, hsa-miR-29a-3p, hsa-miR-26a-5p, hsa-miR-670-3p,
hsa-miR-127-5p, hsa-miR-4424, hsa-miR-3978, hsa-miR-548c-3p, hsa-miR-660-5p, hsa-miR-92a-2-5p, hsa-miR-877-3p, hsa-miR-3120-3p, hsa-miR-2467-5p, hsa-miR-7111-3p, hsa-miR-6742-5p, hsa-miR-1297, hsa-miR-329-5p, hsa-miR-374c-5p, hsa-miR-342-5p, hsa-miR-6881-3p, hsa-miR-4670-3p, hsa-miR-633, hsa-miR-3924, hsa-miR-4462, hsa-miR-411-3p, hsa-miR-3174, hsa-miR-4666a-3p, hsa-miR-8063, hsa-miR-365a-3p,
hsa-miR-4464, hsa-miR-29b-2-5p, hsa-miR-608, hsa-miR-524-5p, hsa-miR-125b-5p, hsa-miR-6812-5p, hsa-miR-2277-3p, hsa-miR-3188, hsa-miR-3616-5p, hsa-miR-382-5p, hsa-miR-3613-3p, hsa-miR-126-3p, hsa-miR-338-5p, hsa-miR-1185-1-3p, hsa-miR-3975, hsa-miR-6737-5p
